# syndromic X-linked intellectual disability Nascimento type

Organism: Homo sapiens
Source: Alliance of Genome Resources disease annotations
Evidence codes: IAGP association of genotype and phenotype

A syndromic X-linked intellectual disability characterized by intellectual disability with dysmorphic features, including large head, synophrys, prominent supraorbital ridges, almond-shaped and deep-set eyes, large ears, wide mouth, myxedematous appearance, hirsutism, abnormal hair whorls, micropenis, and onychodystrophy that has material basis in mutation in the UBE2A gene on chromosome Xq24.

Associated genes (1):
- UBE2A (ubiquitin conjugating enzyme E2 A): implicated, IAGP

Identifier: DOID:0060820
Synonyms: MRXS30; MRXSN; Nascimento form of syndromic X-linked intellectual developmental disorder; syndromic X-linked intellectual developmental disorder, Nascimento type; syndromic X-linked mental retardation 30; syndromic X-linked mental retardation, Nascimento type
Parent terms: is a syndromic X-linked intellectual disability
